Organism: Rattus norvegicus
Source: Gene Ontology annotations
Aspect: biological process
Evidence codes: IBA biological aspect of ancestor; IEA electronic annotation; ISO sequence orthology; ISS sequence or structural similarity

Genes annotated directly (15):
- Ncapg (non-SMC condensin I complex, subunit G): involved in, IEA; IBA; ISO
- Phf13 (PHD finger protein 13): involved in, IBA; ISO
- Nusap1 (nucleolar and spindle associated protein 1): acts upstream of or within, ISO
- Akap8 (A-kinase anchoring protein 8): acts upstream of or within, ISO | involved in, IBA
- Ncapd2 (non-SMC condensin I complex, subunit D2): involved in, IEA; IBA; ISO
- Smc4 (structural maintenance of chromosomes 4): involved in, IEA; ISO
- Chmp1a (charged multivesicular body protein 1A): acts upstream of or within, ISO
- Ncapd3 (non-SMC condensin II complex, subunit D3): involved in, IEA; IBA; ISO
- Smc2 (structural maintenance of chromosomes 2): involved in, IBA; IEA; ISO
- Ncapg2 (non-SMC condensin II complex, subunit G2): involved in, ISO
- Ncaph2 (non-SMC condensin II complex, subunit H2): involved in, ISS; ISO
- Ncaph (non-SMC condensin I complex, subunit H): involved in, IEA; ISO
- Akap8l (A-kinase anchoring protein 8 like): involved in, IEA; ISO
- Ttn (titin): involved in, ISO
- Pam (peptidylglycine alpha-amidating monooxygenase): acts upstream of or within, ISO

GO term: mitotic chromosome condensation
The cell cycle process in which chromatin structure is compacted prior to and during mitosis in eukaryotic cells.
Identifier: GO:0007076
Parent terms: is a chromosome condensation; is a mitotic cell cycle process; part of mitotic sister chromatid segregation
